GO term: CMP kinase activity
Species: Escherichia coli K-12
Database: Gene Ontology annotations
Description: Catalysis of the reaction: ATP + CMP = ADP + CDP.
Identifier: GO:0036430
Parent terms: is a nucleoside monophosphate kinase activity
Aspect: molecular function
Evidence codes: IDA direct assay; IEA electronic annotation

Genes annotated directly (1):
- cmk (cytidylate kinase): enables, IDA PMID:8576266; IEA
